# OVCAR-8

Organism: Homo sapiens
Source: Harmonizome dataset Sanger Dependency Map Cancer Cell Line Proteomics
Set type: cell line
Association: gene-cell line associations by differential expression of genes across cell lines
Measurement: protein expression by mass spectrometry

cell line derived from Ovarian Carcinoma Tumour (Cell Model Passports, SIDM00090)

Higher abundance (99):
MTO1, CKAP2L, PUF60, EEF1G, ARL8A, SLC16A1, CORO1C, GTPBP8, PCDHB4, SHCBP1, HMGA1, ECI1, PDRG1, WDR76, TUBB6, RPS26, MAP2, TMEM115, AP3M1, EPHB2, UACA, NPAT, STAG2, MRPS24, TRUB2,
TNPO2, LRRC7, FNIP2, SNX15, BTN2A1, UBE2J1, CKM, CSNK2A2, UAP1, RRP7A, RAPH1, LOC105373020, ANKFY1, GALNT5, CLIC4, MYCBP2, GRM5, MKRN2, DR1, JUND, SYTL2, MAEA, HAT1, FLNC, FSAF1,
SDE2, HBB, HAUS8, ZNF229, FHL2, PCK2, MCUR1, EXOC5, GGA2, TRIM21, IL18, MRPL57, GSE1, HSPA13, GRSF1, RPP30, ITSN2, VAMP2, CYC1, SYNCRIP, UBE2O, EED, TMEM106B, MRPL2, NAF1,
RNF185, PWP1, MSK32, PPP4R2, SLC34A2, ARVCF, RANBP9, ACTN1, HMCES, SUN5, LRRC8E, SLC30A7, SIRT6, CLIP1, CDKAL1, ZMYND11, EXOC7, FNTB, SP3, HNRNPF, COQ6, HMGN4, CKAP2, ARF4

Lower abundance (97):
SEC23IP, UBE2B, USP19, DHFR, PNISR, DIAPH3, KIAA2013, RSPRY1, RFC2, HDAC1, CHTOP, MPHOSPH8, LDAH, NELFA, MKLN1, IRS2, DPH2, RNF20, MIEF1, ALDH3A2, XXYLT1, CNST, MTCH2, KLHL7, CCDC93,
CCDC117, GLG1, CHERP, USP39, CHPT1, XRCC1, GGCX, CAPZA2, ZCCHC3, DDX23, CTR9, CHD6, SPTY2D1, ZC3H4, SREK1, PAAF1, NRBP1, PIH1D1, CFAP36, CORO2A, HOXD3, ADAR, PRKACB, FAM3C, RDH14,
PAXBP1, KTI12, OLFM4, INTS5, ACADS, VKORC1L1, GYG1, PARN, PLEKHG3, NQO2, HP1BP3, IMMP2L, SUGP1, ZFAND6, ERN2, GXYLT1, CLCN3, SYPL1, HOMER3, SRA1, CPT2, CELF2, GAMT, LACTB, POLR2G,
TNIK, TTLL12, ZC3H8, C11orf16, RAD50, OGFOD3, DNAJB14, SAP130, DHX33, NRM, MTERF4, TMEM192, STK10, XPO5, PPAN, CFTR, TM7SF3, ACTL9, ZNF512, PIK3C3, KIDINS220, PRPF40A

Link: https://cellmodelpassports.sanger.ac.uk/passports/SIDM00090
